multiple myeloma
Homo sapiens, Rat Genome Database disease ontology annotations

A myeloid neoplasm that is located in the plasma cells in bone marrow.

Identifier: DOID:9538
Synonyms: Kahler disease; multiple myelomas; myeloma; myelomatosis; plasma cell myeloma; plasma cell myelomas
Parent terms: is a lymphoproliferative syndrome; is a myeloid neoplasm; is a vascular hemostatic disease; is a plasma cell neoplasm; is a Paraproteinemias
Child terms with annotated genes: plasma cell leukemia (2)
Evidence codes: EXP inferred from experiment; HEP high-throughput expression pattern; IAGP association of genotype and phenotype; IDA direct assay; IEP expression pattern; IMP mutant phenotype; ISO sequence orthology; ISS sequence or structural similarity

Genes annotated directly (132):
- CYP2C19 (cytochrome P450 family 2 subfamily C member 19): treatment, IAGP PMID:17666363
- MIR19A (microRNA 19a): EXP from CTD PMID:29687521
- CCND2 (cyclin D2): IEP PMID:15755896
- TFRC (transferrin receptor): treatment, IDA PMID:21654517
- MIR27A (microRNA 27a): EXP from CTD PMID:35038059
- TNFRSF10A (TNF receptor superfamily member 10a): treatment, IDA PMID:16531263
- POLR1G (RNA polymerase I subunit G): sexual dimorphism, IAGP PMID:17131345
- PRAME (PRAME nuclear receptor transcriptional regulator): EXP from CTD PMID:16179254 | severity, IEP PMID:24791872
- MIR92A1 (microRNA 92a-1): EXP from CTD PMID:29687521
- TNFSF8 (TNF superfamily member 8): EXP from CTD PMID:9058727
- IL1A (interleukin 1 alpha): IAGP PMID:17926179; IAGP PMID:25469832; ISO PMID:1777241
- IL4R (interleukin 4 receptor): susceptibility, IAGP PMID:17315188
- ROBO1 (roundabout guidance receptor 1): ameliorates, IMP PMID:34268498
- MEFV (MEFV innate immunity regulator, pyrin): susceptibility, IAGP PMID:25202401
- PSORS1C2 (psoriasis susceptibility 1 candidate 2): EXP from CTD PMID:23955597
- CDKN2A (cyclin dependent kinase inhibitor 2A): EXP from CTD PMID:16008847 | disease progression, IDA PMID:12681979
- PRMT5 (protein arginine methyltransferase 5): EXP from CTD PMID:29158558
- MCL1 (MCL1 apoptosis regulator, BCL2 family member): EXP from CTD PMID:12429644
- CCND3 (cyclin D3): IEP PMID:15755896
- IGF2R (insulin like growth factor 2 receptor): IEP PMID:29940770
- NOTCH2 (notch receptor 2): IEP PMID:14726396
- NONO (non-POU domain containing octamer binding): exacerbates, IEP PMID:32410217
- ERCC1 (ERCC excision repair 1, endonuclease non-catalytic subunit): treatment, IAGP PMID:21435719
- ABCG2 (ATP binding cassette subfamily G member 2 (JR blood group)): treatment, IEP PMID:16917002; IMP PMID:26314844
- TP53 (tumor protein p53): IAGP from ClinVar PMID:10411893; IAGP from ClinVar PMID:10864200; IAGP from ClinVar PMID:11793474; 2 more | disease progression, IAGP PMID:24611901; IEP PMID:22261445 | treatment, IAGP PMID:12745272
- BCL2 (BCL2 apoptosis regulator): EXP from CTD PMID:12429644
- YTHDF1 (YTH N6-methyladenosine RNA binding protein F1): EXP from CTD PMID:35038059
- PON1 (paraoxonase 1): severity, IEP PMID:25520116 | susceptibility, IAGP PMID:15136237 | treatment, IDA PMID:22348216
- IL6 (interleukin 6): EXP from CTD PMID:12855565
- CBX7 (chromobox 7): EXP from CTD PMID:23955597 | susceptibility, IAGP PMID:23955597
- RBP1 (retinol binding protein 1): disease progression, IDA PMID:23699600
- ULK4 (unc-51 like kinase 4): EXP from CTD PMID:22120009
- MIR17 (microRNA 17): disease progression, IEP PMID:23718138
- IL1B (interleukin 1 beta): IAGP PMID:17926179
- PTHLH (parathyroid hormone like hormone): EXP from CTD PMID:11054717
- CCL2 (C-C motif chemokine ligand 2): EXP from CTD PMID:16918137
- SPARC (secreted protein acidic and cysteine rich): EXP from CTD PMID:18172295 | disease progression, IDA PMID:23699600
- BRAF (B-Raf proto-oncogene, serine/threonine kinase): IAGP from ClinVar PMID:12068308
- GPX3 (glutathione peroxidase 3): disease progression, IDA PMID:23699600
- METTL14 (methyltransferase 14, N6-adenosine-methyltransferase non-catalytic subunit): EXP from CTD PMID:35038059
- RECQL4 (RecQ like helicase 4): IAGP from ClinVar PMID:28492532
- BCL2L1 (BCL2 like 1): EXP from CTD PMID:12429644; ISO PMID:14656874
- SPP1 (secreted phosphoprotein 1): IDA PMID:16208410
- FTO (FTO alpha-ketoglutarate dependent dioxygenase): IEP PMID:34274946
- CSF3 (colony stimulating factor 3): EXP from CTD PMID:7534716
- ENG (endoglin): severity, IEP PMID:23576184
- TYMS (thymidylate synthetase): treatment, IAGP PMID:17512053
- BNIP3 (BCL2 interacting protein 3): EXP from CTD PMID:18172295
- RUNX1 (RUNX family transcription factor 1): IDA PMID:12560229
- YY1 (YY1 transcription factor): EXP from CTD PMID:35038059
- XRCC4 (X-ray repair cross complementing 4): susceptibility, IAGP PMID:17901044
- CCND1 (cyclin D1): EXP from CTD PMID:23502783; IAGP from OMIM; IAGP from ClinVar PMID:10667569; 1 more | susceptibility, IAGP PMID:23502783
- APOE (apolipoprotein E): treatment, IDA PMID:22348216
- CREBBP (CREB binding lysine acetyltransferase): IAGP from ClinVar PMID:28492532
- RBBP8 (RB binding protein 8, endonuclease): exacerbates, HEP PMID:30622325
- PARP1 (poly(ADP-ribose) polymerase 1): EXP from CTD PMID:21917757
- CD40 (CD40 molecule): treatment, IMP PMID:10866315
- GSTT1 (glutathione S-transferase theta 1): EXP from CTD PMID:16949155 | susceptibility, IAGP PMID:15136237
- RANBP2 (RAN binding protein 2): IEP PMID:19171422
- CD46 (CD46 molecule): IEP PMID:16728275
- MUC1 (mucin 1, cell surface associated): EXP from CTD PMID:9949172
- BCL2L10 (BCL2 like 10): IDA PMID:27455953; IEP PMID:27455953
- H19 (H19 imprinted maternally expressed transcript): severity, IEP PMID:29470951
- LRRC56 (leucine rich repeat containing 56): IAGP from ClinVar PMID:17054105
- NFKBIA (NFKB inhibitor alpha): IAGP PMID:12377412; IAGP PMID:16540234
- TNFRSF17 (TNF receptor superfamily member 17): IDA PMID:15692072
- IFNA2 (interferon alpha 2): EXP from CTD PMID:3597002
- ALB (albumin): disease progression, IEP PMID:17096887
- MTHFR (methylenetetrahydrofolate reductase): IAGP PMID:24839819
- HSPB1 (heat shock protein family B (small) member 1): EXP from CTD PMID:12855565
- IRF4 (interferon regulatory factor 4): EXP from CTD PMID:18568025; IAGP PMID:10557056 | disease progression, IEP PMID:17690696 | treatment, IEP PMID:21707574
- ACE (angiotensin I converting enzyme): IDA PMID:22345095
- IL1RN (interleukin 1 receptor antagonist): IAGP PMID:17926179
- B2M (beta-2-microglobulin): IAGP from ClinVar PMID:26619011; IEP PMID:32856850
- ERCC2 (ERCC excision repair 2, TFIIH core complex helicase subunit): disease progression, IAGP PMID:22183071 | sexual dimorphism, IAGP PMID:17131345
- CTLA4 (cytotoxic T-lymphocyte associated protein 4): susceptibility, IAGP PMID:11167807
- NUAK1 (NUAK family kinase 1): EXP from CTD PMID:26873845
- XRCC5 (X-ray repair cross complementing 5): susceptibility, IAGP PMID:17901044
- SOD2 (superoxide dismutase 2): EXP from CTD PMID:15908783; IDA PMID:15908783
- HFE (homeostatic iron regulator): susceptibility, IAGP PMID:10383894
- BTG1 (BTG anti-proliferation factor 1): EXP from CTD PMID:16918137
- FGG (fibrinogen gamma chain): treatment, IDA PMID:22348216
- HK1 (hexokinase 1): IMP PMID:19996089
- IRF8 (interferon regulatory factor 8): IDA PMID:23114132
- NRAS (NRAS proto-oncogene, GTPase): treatment, IAGP PMID:24335104
- CRBN (cereblon): EXP from CTD PMID:26186254
- XRCC3 (X-ray repair cross complementing 3): disease progression, IAGP PMID:17131345
- DSG2 (desmoglein 2): disease progression, IEP PMID:34245117
- CFHR1 (complement factor H related 1): treatment, IDA PMID:22348216
- HRAS (HRas proto-oncogene, GTPase): IAGP from ClinVar PMID:16329078
- PML (PML nuclear body scaffold): severity, IEP PMID:22906876
- GPX1 (glutathione peroxidase 1): IDA PMID:8599825
- GSTM1 (glutathione S-transferase mu 1): severity, IAGP PMID:17653713
- TGFB1 (transforming growth factor beta 1): IEP PMID:22560388 | disease progression, IDA PMID:23699600
- MAF (MAF bZIP transcription factor): ISS from MouseDO
- CHEK2 (checkpoint kinase 2): IAGP from ClinVar PMID:15492928
- METTL3 (methyltransferase 3, N6-adenosine-methyltransferase complex catalytic subunit): EXP from CTD PMID:35038059
- CYP1A1 (cytochrome P450 family 1 subfamily A member 1): susceptibility, IAGP PMID:18285692
- NQO1 (NAD(P)H quinone dehydrogenase 1): EXP from CTD PMID:16949155; IAGP PMID:18156703
- GSTP1 (glutathione S-transferase pi 1): disease progression, IEP PMID:23953887 | treatment, IAGP PMID:17512053
- CSF2 (colony stimulating factor 2): EXP from CTD PMID:7540856
- VEGFA (vascular endothelial growth factor A): susceptibility, IAGP PMID:24687381
- NOX1 (NADPH oxidase 1): IEP PMID:32856850
- CBL (Cbl proto-oncogene): IEP PMID:23948411
- CDK4 (cyclin dependent kinase 4): IAGP from ClinVar PMID:11756559
- MTRR (5-methyltetrahydrofolate-homocysteine methyltransferase reductase): susceptibility, IAGP PMID:17655928
- PF4 (platelet factor 4): ameliorates, IDA PMID:21693026
- CD40LG (CD40 ligand): disease progression, IEP PMID:27243341 | treatment, IDA PMID:22403003; ISO PMID:15565183
- ICAM1 (intercellular adhesion molecule 1): IEP PMID:7686390 | treatment, IMP PMID:7834632
- LIG4 (DNA ligase 4): EXP from CTD; IAGP from OMIM; IAGP from ClinVar PMID:11779494; 2 more
- TNFRSF13B (TNF receptor superfamily member 13B): EXP from CTD PMID:23955597
- FLT3LG (fms related receptor tyrosine kinase 3 ligand): disease progression, IEP PMID:26521986
- TERT (telomerase reverse transcriptase): IEP PMID:11237381
- HLA-A (major histocompatibility complex, class I, A): EXP from CTD PMID:17283154
- FASLG (Fas ligand): disease progression, IEP PMID:16321857
- MTR (5-methyltetrahydrofolate-homocysteine methyltransferase): susceptibility, IAGP PMID:17655928
- TNF (tumor necrosis factor): treatment, IAGP PMID:12200397
- ALKBH5 (alkB homolog 5, RNA demethylase): EXP from CTD PMID:35038059
- MIR155 (microRNA 155): IEP PMID:28446295 | disease progression, IEP PMID:25497370
- IL10 (interleukin 10): IAGP PMID:11307152 | disease progression, IEP PMID:11022130
- MIR320A (microRNA 320a): ameliorates, IMP PMID:27086852
- MET (MET proto-oncogene, receptor tyrosine kinase): IDA PMID:11830493
- XPO5 (exportin 5): severity, IAGP PMID:22539802
- FCGR2A (Fc gamma receptor IIa): disease progression, IAGP PMID:25850245 | susceptibility, IAGP PMID:17315188
- EPHX1 (epoxide hydrolase 1): EXP from CTD PMID:16949155 | susceptibility, IAGP PMID:16949155
- HCP5 (HLA complex P5): EXP from CTD PMID:34331612
- KRAS (KRas proto-oncogene, GTPase): IAGP from ClinVar PMID:15696205; IAGP PMID:16321859; IAGP from ClinVar PMID:25741868
- CHI3L1 (chitinase 3 like 1): severity, IEP PMID:16930142
- XDH (xanthine dehydrogenase): IEP PMID:32856850
- FGFR3 (fibroblast growth factor receptor 3): EXP from CTD PMID:21936542; IAGP from ClinVar PMID:10053006
- CD86 (CD86 molecule): EXP from CTD PMID:16611307 | severity, IEP PMID:22705596
- CCN1 (cellular communication network factor 1): exacerbates, IEP PMID:25061178; IEP PMID:28035364

Genes annotated directly: IAGP from ClinVar (36):
- TET3 (tet methylcytosine dioxygenase 3)
- YAP1 (Yes1 associated transcriptional regulator)
- BCORL1 (BCL6 corepressor like 1)
- EIF1AX (eukaryotic translation initiation factor 1A X-linked)
- BAP1 (BRCA1 associated deubiquitinase 1)
- ERF (ETS2 repressor factor)
- BARD1 (BRCA1 associated RING domain 1)
- ATM (ATM serine/threonine kinase)
- TET2 (tet methylcytosine dioxygenase 2)
- H2AC16 (H2A clustered histone 16)
- NCOR2 (nuclear receptor corepressor 2)
- PIK3R2 (phosphoinositide-3-kinase regulatory subunit 2)
- SAMHD1 (SAM and HD domain containing deoxynucleoside triphosphate triphosphohydrolase 1)
- MGA (MAX dimerization protein MGA)
- AURKA (aurora kinase A)
- HDAC4 (histone deacetylase 4)
- LATS1 (large tumor suppressor kinase 1)
- DNMT3A (DNA methyltransferase 3 alpha)
- ARID4A (AT-rich interaction domain 4A)
- IL7R (interleukin 7 receptor)
- NF1 (neurofibromin 1)
- P2RY8 (P2Y receptor family member 8)
- FLT3 (fms related receptor tyrosine kinase 3)
- CDKN2C (cyclin dependent kinase inhibitor 2C)
- RXRA (retinoid X receptor alpha)
- H2AC17 (H2A clustered histone 17)
- FAT1 (FAT atypical cadherin 1)
- TCF3 (transcription factor 3)
- KDM5C (lysine demethylase 5C)
- SH2B3 (SH2B adaptor protein 3)
- H3C1 (H3 clustered histone 1)
- H1-4 (H1.4 linker histone, cluster member)
- DIS3 (DIS3 exosome endoribonuclease and 3'-5' exoribonuclease)
- MST1R (macrophage stimulating 1 receptor)
- SGK1 (serum/glucocorticoid regulated kinase 1)
- KMT2C (lysine methyltransferase 2C)

Shown not to apply (10):
- CYP2C19 : no association, IAGP PMID:20684753
- CYP2D6 (cytochrome P450 family 2 subfamily D member 6 (gene/pseudogene)): no association, IAGP PMID:20684753
- GSTP1 : no association, IAGP PMID:18061666
- TYMS : no association, IAGP PMID:17655928
- GSTM1 : no association, ISO PMID:15136237
- GSTT1 : no association, IAGP PMID:12624497
- EPHX1 : no association, IAGP PMID:19736056; IAGP PMID:24521996
- TNF : no association, IAGP PMID:12815949
- IL1RN : no association, IAGP PMID:10848780
- NQO1 : no association, IAGP PMID:18061666
